Organism: Homo sapiens
Source: Enrichr library Cancer Cell Line Encyclopedia
Set type: genes highly expressed in a cancer cell line relative to other lines
Resource: https://portals.broadinstitute.org/ccle/home

Genes (212):
AARSD1, ABCF1, ACACB, ADGRG4, ADM5, AMBRA1, AMIGO3, AMPD1, AXDND1, BMP5, BRDT, BTRC, C5orf58, C6orf136, CABLES1, CALN1, CCN4, CCR10, CD28, CD48, CECR2, CEP128, CFAP96, CLEC2L, CLIC2,
COMMD3, COX10, CPZ, CRY2, CSNK1A1P1, CSTF3, CTAG2, CTCFL, CTTNBP2, CYSLTR1, DACT3, DCAF4L2, DCC, DENND2C, DHX16, DKKL1, DNAH8, DNAJC1, DNMT3B, EDNRB, ELMOD1, ELP4, ESR2, ETNPPL, FAM178B,
FAM182B, FAM227B, FAM90A1, FAM9B, FES, FFAR1, GABRG2, GAGE1, GAS2, GEMIN7, GUSBP11, H1-2, H2AC4, H2AC8, H2BC10, H2BC17, H2BC3, H2BC6, H2BC8, H3C4, H3C8, H4C4, H4C5, H4C8, HTR2B,
ICAM4, IFNA5, IFNW1, IGF1, IGHD, IGLL3P, IGLV6-57, IGSF10, IKBKE, IKZF3, IMMP1L, INGX, IQSEC3, IRF4, ITGA8, JCHAIN, KCNA3, KCNIP2, KCNK13, KIAA1217, KIF2B, LCN1, LDHC, LHX8, LINC00189,
LINC00470, LOC100506415, LOC100506577, LOC100506974, LOC100507025, LOC100507462, LOC100652825, LOC144486, LOC151174, LOC219731, LOC285548, LOC387895, LOC400655, LOC401321, LOC441601, LOC644714, LOC646762, LOC729164, LOC730101, LOC91450, LTB, M1AP, MAF, MAGEB1, MAGEB2,
MALRD1, MBD2, MCF2, MED20, MGC12916, MORC1, MRPS18B, MRPS5, NAA11, NANOS2, NAP1L2, NDUFS3, NKX2-3, NPFFR2, NR6A1, OCLM, OOEP, OR2B6, OR5E1P, OTOGL, PAGE1, PAGE5, PASD1, PCDH11X, PCDHGC4,
PDK1, PIM2, PIWIL2, PLAAT2, POFUT3, PPP1R12A, PRDM1, PRDM5, PRKD2, PRKD3, PROSER3, PRSS37, QSER1, R3HCC1, RAB30, RAB42, RBM46, RELN, RGN, RGS1, RND2, RNF122, RNF17, RPGRIP1, SACS-AS1,
SAGE1, SLAMF7, SLC34A1, SNTA1, SPAG6, SPATA24, STK31, SYMPK, TDRD1, TEFM, TERT, TEX14, TG, TMEM120B, TMEM207, TNFRSF17, TNN, TRIB1, TRPC6, TRPM6, TUBA3C, ULK4, USP2, USP51, UTP3,
WDR64, WIPF3, WNT10A, WNT10B, XK, ZBP1, ZFP57, ZNF154, ZNF155, ZNF233, ZNF418, ZNF596

Gene set: KMM1 HAEMATOPOIETIC AND LYMPHOID TISSUE
